# Low grade B-cell lymphoma

Organism: Homo sapiens
Source: DisGeNET, all sources
Class: Neoplastic Process

Score below 0.1, mostly text-mined (17):
BCL2 BIRC3 MS4A1 MALT1 KRT20 GNA15 CXCR3 LPL MYC MYD88 PTPRC PDLIM7 KLRK1 RTEL1 MIB1 HT KLRC4-KLRK1

UMLS: C0456861
